Organism: Gallus gallus
Source: Gene Ontology annotations
Aspect: molecular function
Evidence codes: IBA biological aspect of ancestor; IEA electronic annotation

Genes annotated directly (1):
- H6PD: enables, IEA; IBA

GO term: glucose-6-phosphate dehydrogenase activity
Catalysis of the reaction: D-glucose 6-phosphate + NADP+ = D-glucono-1,5-lactone 6-phosphate + NADPH + H+.
Identifier: GO:0004345
Synonyms: 6-phosphoglucose dehydrogenase activity; D-glucose 6-phosphate dehydrogenase activity; G6PDH; glucose 6-phosphate dehydrogenase (NADP) activity; glucose-6-phosphate 1-dehydrogenase activity; NADP-dependent glucose 6-phosphate dehydrogenase activity
Parent terms: is a oxidoreductase activity, acting on the CH-OH group of donors, NAD or NADP as acceptor
